# negative regulation of neutrophil migration

Organism: Rattus norvegicus
Source: Gene Ontology annotations
Aspect: biological process
Evidence codes: ISO sequence orthology

Any process that stops, prevents or reduces the frequency, rate or extent of neutrophil migration.

Genes annotated directly (1):
- Slamf8 (SLAM family member 8): acts upstream of or within, ISO

Further genes annotated to more specific terms (4):
- C5ar2 (complement C5a receptor 2)
- Tnfaip6 (TNF alpha induced protein 6)
- Slit2 (slit guidance ligand 2)
- Dpp4 (dipeptidylpeptidase 4)

Identifier: GO:1902623
Synonyms: down regulation of neutrophil migration; down-regulation of neutrophil migration; downregulation of neutrophil migration
Parent terms: is a negative regulation of leukocyte migration; is a regulation of neutrophil migration
Regulates: negatively regulates neutrophil migration
Child terms with annotated genes: negative regulation of neutrophil chemotaxis (4)
